Organism: Homo sapiens
Source: Enrichr library Rare Diseases AutoRIF ARCHS4 Predictions
Set type: genes associated with a disease
Resource: https://amp.pharm.mssm.edu/geneshot/

Genes (200):
ABCC1 ABL1 ACIN1 ACTN4 AKT1 AP3D1 APH1A APP ATXN2L AWAT2 BLTP2 CAD CALR CANX CAPRIN1 CARM1 CCAR2 CDC42BPB CDK2 CHD1L CHD4 CNOT1 CNOT12 CPSF1 CRTAP
CTNNA1 CTNND1 DAG1 DDX42 DDX54 DGAT2L6 DHX9 EEF1A1 EEF1G EEF2 EIF3B EIF3C EIF4B EIF4G1 EIF4H EP400 EPB41L2 EPHB4 ERF ESYT2 ETF1 FADS2 FAM120A FAM168B FUBP3
FUS GANAB GATAD2A GCN1 GPR107 GTF2IP4 GTF3C1 HCFC1 HDGF HDLBP HNRNPA1 HNRNPA2B1 HNRNPA3 HNRNPD HNRNPF HNRNPL HNRNPM HNRNPU HNRNPUL1 HR HUWE1 HYOU1 ILF3 IMPDH2 INCENP
INTS1 IPO5 IPO7 JUP KDM1A KDM3B KDM5C KHDRBS1 KHSRP KPNB1 KRT79 LAPTM4B LARP1 LDB1 LMNB1 LMNB2 LRPPRC LRRC59 LZTS2 MACROH2A1 MAP3K6 MARVELD1 MCM3 MCM4 MCM5
MDN1 MFGE8 MLEC MOGS MRC2 MYBBP1A NAA50 NACC1 NCAPD2 NDST1 NFE2L1 NONO NOP9 NSD1 NUP153 NUP205 PABPC1 PABPC4 PARP1 PDS5A PES1 PHRF1 PIEZO1 PLCB3 POLR2A
POM121 PRKCSH PRKDC PRPF19 PRPF8 PRRC2A PSAPL1 PSMD3 PTBP1 PTK7 PTPN11 QARS RAD23B RARG RBM15B RCC2 RPL10A RPL12 RPL29 RPL3 RPL9P8 RPLP0 RPS6 RPSA RUSF1
RYK SCRIB SEC61A1 SELENON SERBP1 SERPINH1 SF1 SFPQ SH3PXD2B SLC25A6 SLC39A7 SMARCC1 SMARCD1 SMG5 SND1 SNRNP200 SNRNP70 SNX33 SPRR4 SRRM2 SRRT SRSF1 SSRP1 STT3B SUPT6H
SYNCRIP TAF15 TBC1D16 TCF3 TEAD2 TM9SF3 TPT1 TRAF7 TRIM28 TRIM29 TRIP12 TRRAP U2AF2 UBP1 UBTF UPF1 USO1 VARS1 VCP XPO1 XPOT YBX1 ZC3H7B ZDHHC5 ZFP91

Gene list: Malignant eccrine spiradenoma
